# SYC1 (cleavage polyadenylation factor subunit SYC1)

Organism: Saccharomyces cerevisiae
Source: TFLink, small- and large-scale evidence

Targets (184):
MIM1, ADE5, RKR1, FCF1, URA4, YCS4, ARO3, TY2A-F, TIM10, RPP2A, TY1B-PL, RPS19B, MTO1, PAN1, TY1A-MR2, UBX6, PDS5, THI21, MSP1, TY2B-F, PHM8, TY1B-OR, CMP2, MLH2, TY1A-OR,
CIT1, ATG23, TY4B-H, ARO8, KEX1, TY1A-GR3, RRT5, APS3, NOP12, SIS2, VPS71, MRPS35, MSS1, CUE5, BCH2, TFA2, HTB2, TY1B-GR3, LAG2, MDM38, BUR6, TRP3, MSH4, TY1A-PL, TY1A-ML2,
VOA1, ERV15, IMD3, RPL29, SGT2, TY1A-DR3, TY1A-ML1, RPL26A, UBP9, PMA1, VMA9, UBA1, TAL1, RSF2, ERV14, PMT7, TY1B-ML2, DSC3, RPS19A, MNT3, SPO74, YRF1-5, PGM1, TY1B-MR2, KRE6,
POL5, TIM13, TY1A-PR3, CAF40, SLU7, DCD1, SNQ2, TIF4631, RPT2, AIM29, COG8, SLM5, HIT1, RIM2, CGR1, COQ6, MAD1, TY1B-NL1, ATG31, VMA3, API2, CDC42, CAR1, TEM1, MRPL3,
ATP25, SNX4, HYM1, STE6, FBP1, HHF1, GRX3, TY1B-DR5, TY2A-DR1, PRP6, NUP192, TY1A-LR4, SUA5, TY1A-NL1, TY1A-DR2, MRPL28, FMP25, ISA1, SEC7, TY1B-ML1, HKR1, REC8, SPO19, RPA135, TY1A-DR5,
TY2B-DR1, BMT6, DFR1, RPA34, PMD1, CYR1, BUD20, MCD4, CBT1, RPS22A, PEX25, DIA3, UTP22, ASN1, UBA2, IMD2, VPH2, OM14, SNA2, YAP3, POL32, ARB1, TY1B-DR3, ADE16, FAR3,
VPS8, SES1, GND2, GPM1, GCD6, TRS31, PSH1, PRM8, RPC17, AIM36, TY1B-PR3, DPH6, AGE1, DUR1, NOC4, NOT5, HTA2, UGA4, HAA1, COG2, EGH1, TY4A-H, TY1A-A, CTK2, PFS1,
LDB16, SBA1, CLU1, PUB1, UTH1, ERG25, GMC1, STP22, UTP20
